Starch and sucrose metabolism
Danio rerio, FishEnrichr library KEGG 2019

Set type: genes taking part in a curated pathway

Genes (34):
- gck (glucokinase (hexokinase 4))
- gyg1a (glycogenin 1a)
- ugp2b (UDP-glucose pyrophosphorylase 2b)
- gaa2 (alpha glucosidase 2)
- ugp2a (UDP-glucose pyrophosphorylase 2a)
- gba3 (glucosylceramidase beta 3)
- hk1 (hexokinase 1)
- hkdc1 (hexokinase domain containing 1)
- agla (amylo-alpha-1,6-glucosidase and 4-alpha-glucanotransferase a)
- gyg1b (glycogenin 1b)
- pygl (phosphorylase, glycogen, liver)
- gbe1a (1,4-alpha-glucan branching enzyme 1a)
- hk2 (hexokinase 2)
- pgm2l1 (phosphoglucomutase 2-like 1)
- g6pc1a.1 (glucose-6-phosphatase catalytic subunit 1a, tandem duplicate 1)
- gbe1b (1,4-alpha-glucan branching enzyme 1b)
- gpib (glucose-6-phosphate isomerase b)
- si (sucrase-isomaltase)
- gpia (glucose-6-phosphate isomerase a)
- g6pc1a.2 (glucose-6-phosphatase catalytic subunit 1a, tandem duplicate 2)
- g6pc1b (glucose-6-phosphatase catalytic subunit 1b)
- treh (trehalase (brush-border membrane glycoprotein))
- pygma (phosphorylase, glycogen, muscle A)
- gys2 (glycogen synthase 2)
- gyg2 (glycogenin 2)
- gaa (alpha glucosidase)
- g6pc3 (glucose-6-phosphatase catalytic subunit 3)
- pygb (phosphorylase, glycogen; brain)
- enpp1 (ectonucleotide pyrophosphatase/phosphodiesterase 1)
- pgm2 (phosphoglucomutase 2)
- amy2a (amylase alpha 2A)
- gys1 (glycogen synthase 1 (muscle))
- pgm1 (phosphoglucomutase 1)
- ganc (glucosidase alpha, neutral C)
